Cellular Response to Hydroxyurea (GO:0072711)
Homo sapiens, Enrichr library GO Biological Process 2026

Set type: genes annotated to a Gene Ontology biological process
Resource: http://www.geneontology.org/

Genes (9):
- DDX11 (DEAD/H-box helicase 11)
- RTF2 (replication termination factor 2)
- TIMELESS (timeless circadian regulator)
- ATRX (ATRX chromatin remodeler)
- BLM (BLM RecQ like helicase)
- DDI1 (DDI proteasomal shuttling factor 1)
- SPIDR (scaffold protein involved in DNA repair)
- DDI2 (DDI proteasomal shuttling factor 2)
- NSMCE3 (NSE3 component of SMC5/6 complex)
